Set: nucleosomal DNA binding (GO:0031492)
Species: Caenorhabditis elegans
Database: WormEnrichr library GO Molecular Function 2018
Set type: genes annotated to a Gene Ontology molecular function

Genes (12):
- hcp-3 (Histone H3-like centromeric protein hcp-3)
- his-73 (Histone H2A/H2B/H3 domain-containing protein)
- his-72 (Histone H3.3 type 2)
- cpar-1 (Histone H3-like centromeric protein cpar-1)
- his-69 (Putative histone H3.3-like type 3)
- his-2 (Histone H3)
- F20D6.9 (Histone H2A/H2B/H3 domain-containing protein)
- ZC155.2 (Histone H2A/H2B/H3 domain-containing protein)
- his-71 (Histone H3.3 type 1)
- his-70 (Histone H3.3-like type 1)
- his-40 (Histone H3)
- his-74 (Histone H3.3-like type 2)
